Gene set: gill filament
Species: Danio rerio
Database: FishEnrichr library Anatomy GeneRIF Predicted zscore
Set type: genes predicted for the term from their co-expression with genes already linked to it

Genes (44):
- acvrl1 (activin A receptor like type 1)
- cyp1a (cytochrome P450, family 1, subfamily A)
- cd2ap (CD2 associated protein)
- jupa (junction plakoglobin a)
- agr2 (anterior gradient 2)
- klf2b (KLF transcription factor 2b)
- tgfb1a (transforming growth factor, beta 1a)
- pax9 (paired box 9)
- fgf23 (fibroblast growth factor 23)
- cfl1l (cofilin 1 (non-muscle), like)
- net1 (neuroepithelial cell transforming 1)
- mvp (major vault protein)
- erbb3a (erb-b2 receptor tyrosine kinase 3a)
- foxi2 (forkhead box I2)
- myo5b (myosin VB)
- lum (lumican)
- klf6a (KLF transcription factor 6a)
- ihha (Indian hedgehog signaling molecule a)
- tp63 (tumor protein p63)
- mmp11a (matrix metallopeptidase 11a)
- lpar3 (lysophosphatidic acid receptor 3)
- bmp2a (bone morphogenetic protein 2a)
- mpx (myeloid-specific peroxidase)
- stat3 (signal transducer and activator of transcription 3 (acute-phase response factor))
- twist3 (twist3)
- ptgs2a (prostaglandin-endoperoxide synthase 2a)
- satb2 (SATB homeobox 2)
- cxcl12a (C-X-C motif chemokine ligand 12a)
- itga8 (integrin subunit alpha 8)
- hnf1ba (HNF1 homeobox Ba)
- crabp2a (cellular retinoic acid binding protein 2, a)
- cldne (claudin e)
- pax1b (paired box 1b)
- and2 (actinodin2)
- kremen1 (kringle containing transmembrane protein 1)
- mmp11b (matrix metallopeptidase 11b)
- ifitm1 (interferon induced transmembrane protein 1)
- adgrg6 (adhesion G protein-coupled receptor G6)
- dlx3b (distal-less homeobox 3b)
- foxi3b (forkhead box I3b)
- foxi3a (forkhead box I3a)
- st3gal7 (ST3 beta-galactoside alpha-2,3-sialyltransferase 7)
- atf3 (activating transcription factor 3)
- jag1b (jagged canonical Notch ligand 1b)
